microRNA set: protein dephosphorylation (GO:0006470)
Species: Mus musculus
Database: miEAA, GO Annotations indirect mature

microRNAs (210):
mmu-miR-210-3p mmu-miR-495-3p mmu-miR-450b-5p mmu-miR-467a-5p mmu-miR-5135 mmu-miR-291a-3p mmu-miR-466i-5p mmu-miR-377-3p mmu-miR-3964 mmu-miR-743b-3p mmu-miR-1903 mmu-miR-380-5p mmu-miR-3100-3p mmu-miR-223-3p mmu-miR-702-3p mmu-miR-19a-3p mmu-miR-466j mmu-miR-34b-5p mmu-miR-1964-5p mmu-miR-339-5p mmu-miR-3108-5p mmu-miR-466e-3p mmu-miR-670-5p mmu-miR-329-3p mmu-miR-291b-5p
mmu-miR-93-5p mmu-miR-1983 mmu-miR-696 mmu-miR-291a-5p mmu-miR-26b-5p mmu-miR-335-3p mmu-miR-106a-5p mmu-miR-706 mmu-miR-466q mmu-miR-125a-5p mmu-miR-509-3p mmu-miR-3064-5p mmu-miR-669b-5p mmu-miR-18a-5p mmu-miR-1264-3p mmu-miR-295-3p mmu-miR-466p-3p mmu-miR-139-5p mmu-miR-10a-5p mmu-miR-181a-5p mmu-miR-677-5p mmu-miR-344d-3p mmu-miR-15a-5p mmu-miR-129-5p mmu-miR-152-3p
mmu-miR-204-5p mmu-miR-703 mmu-miR-195a-5p mmu-miR-682 mmu-miR-148a-3p mmu-miR-466n-5p mmu-miR-301a-3p mmu-miR-1971 mmu-miR-449b mmu-miR-466l-5p mmu-miR-324-3p mmu-miR-292a-5p mmu-miR-3105-5p mmu-miR-449a-5p mmu-miR-106b-5p mmu-miR-466m-5p mmu-miR-503-5p mmu-miR-466f-5p mmu-miR-466b-3p mmu-miR-365-3p mmu-miR-325-3p mmu-miR-369-3p mmu-miR-149-5p mmu-miR-290a-5p mmu-miR-205-5p
mmu-miR-466h-5p mmu-miR-3069-5p mmu-miR-17-5p mmu-miR-1195 mmu-miR-804 mmu-miR-129-1-3p mmu-miR-216a-5p mmu-miR-499-5p mmu-miR-1199-5p mmu-miR-344e-3p mmu-miR-338-5p mmu-miR-451a mmu-miR-374b-5p mmu-miR-219a-5p mmu-miR-297b-3p mmu-miR-26a-5p mmu-miR-137-3p mmu-miR-450a-5p mmu-miR-23b-3p mmu-miR-687 mmu-miR-302a-3p mmu-miR-155-5p mmu-miR-466f-3p mmu-miR-574-5p mmu-miR-466d-3p
mmu-miR-3082-5p mmu-miR-3105-3p mmu-miR-302b-3p mmu-miR-466k mmu-miR-5125 mmu-miR-105 mmu-miR-124-3p mmu-miR-410-3p mmu-miR-1912-3p mmu-miR-342-3p mmu-miR-146a-5p mmu-miR-486a-5p mmu-miR-20a-5p mmu-miR-3087-3p mmu-miR-16-5p mmu-miR-301b-3p mmu-miR-429-3p mmu-miR-143-3p mmu-miR-466n-3p mmu-miR-504-5p mmu-miR-686 mmu-miR-494-3p mmu-miR-466a-5p mmu-miR-466i-3p mmu-miR-467g
mmu-miR-467f mmu-miR-541-5p mmu-miR-1942 mmu-miR-125b-5p mmu-miR-140-5p mmu-miR-466a-3p mmu-miR-3473a mmu-miR-217-5p mmu-miR-290a-3p mmu-miR-1930-5p mmu-miR-743a-3p mmu-miR-1896 mmu-miR-5098 mmu-miR-568 mmu-miR-5101 mmu-miR-665-3p mmu-miR-150-5p mmu-miR-34a-5p mmu-miR-1187 mmu-miR-144-3p mmu-miR-449c-5p mmu-miR-30e-5p mmu-miR-214-3p mmu-miR-294-3p mmu-miR-876-5p
mmu-miR-5127 mmu-miR-1968-5p mmu-miR-297c-5p mmu-miR-511-3p mmu-miR-23a-3p mmu-miR-362-3p mmu-miR-1904 mmu-miR-3089-5p mmu-miR-190a-5p mmu-miR-669m-3p mmu-miR-709 mmu-miR-3473c mmu-miR-302d-3p mmu-miR-181b-5p mmu-miR-34c-5p mmu-miR-19b-3p mmu-miR-542-3p mmu-miR-1894-5p mmu-miR-9-5p mmu-miR-340-5p mmu-miR-1192 mmu-miR-21a-5p mmu-miR-466d-5p mmu-miR-466c-3p mmu-miR-101a-3p
mmu-miR-343 mmu-miR-1198-5p mmu-miR-3085-3p mmu-miR-29b-3p mmu-miR-362-5p mmu-miR-425-5p mmu-miR-466e-5p mmu-miR-3098-3p mmu-miR-669f-3p mmu-miR-466g mmu-let-7b-5p mmu-miR-136-5p mmu-miR-297a-5p mmu-miR-758-3p mmu-miR-3971 mmu-miR-497a-5p mmu-miR-3470a mmu-miR-1981-5p mmu-miR-188-3p mmu-miR-421-3p mmu-miR-20b-5p mmu-miR-7b-5p mmu-miR-297b-5p mmu-miR-532-3p mmu-miR-3057-3p
mmu-miR-412-3p mmu-miR-3110-5p mmu-miR-129-2-3p mmu-miR-669m-5p mmu-miR-466p-5p mmu-miR-10b-5p mmu-miR-292a-3p mmu-miR-23a-5p mmu-miR-509-5p mmu-miR-1958
